# G protein-coupled bile acid receptor activity

Organism: Sus scrofa
Source: Gene Ontology annotations
Aspect: molecular function
Evidence codes: IBA biological aspect of ancestor; IEA electronic annotation

Combining with an extracellular bile acid and transmitting the signal across the membrane by activating an associated G-protein; promotes the exchange of GDP for GTP on the alpha subunit of a heterotrimeric G-protein complex.

Genes annotated directly (1):
- GPBAR1 (G protein-coupled bile acid receptor 1): enables, IBA; IEA

Identifier: GO:0038182
Synonyms: G-protein coupled bile acid receptor activity
Parent terms: is a G protein-coupled receptor activity
